cellular response to metal ion
Candidozyma auris, Gene Ontology annotations

Any process that results in a change in state or activity of a cell (in terms of movement, secretion, enzyme production, gene expression, etc.) as a result of a metal ion stimulus.

Identifier: GO:0071248
Synonyms: cellular response to metal
Parent terms: is a response to metal ion; is a cellular response to chemical stimulus
Child terms with annotated genes: cellular response to cadmium ion (4); cellular response to calcium ion (2)
Aspect: biological process
Evidence codes: IEA electronic annotation

Genes annotated directly (1):
- B9J08_003869: acts upstream of or within, IEA

Further genes annotated to more specific terms (6):
- B9J08_001183
- B9J08_002146
- B9J08_003453
- B9J08_004225
- B9J08_004998
- CNA1
